Organism: Mus musculus
Source: miEAA, miRWalk Organs mature

microRNAs (3):
mmu-miR-21a-5p, mmu-miR-199a-3p, mmu-miR-101a-3p

microRNA set: Uterus
